Set: PMC9538974-JCB 202111137 TableS3.xlsx-AD16 EX527 Down Genes GO BP-Unnamed 21
Species: Homo sapiens
Database: Enrichr library Rummagene signatures
Study: PMC9538974
Set type: gene sets mined from supplementary tables of open-access papers
Resource: https://rummagene.com/

Labelled down (17):
ALDH1A3, ANGPT1, APOB, APOD, CD36, COL1A1, DDIT4, HMGCR, PCK1, PSMB10, PSMB2, RDH10, SNAI1, SNAI2, SORBS1, SPARC, STAR
